Organism: Canis lupus familiaris
Source: Gene Ontology annotations
Aspect: molecular function
Evidence codes: IEA electronic annotation

Genes annotated directly (1):
- TRMT11 (tRNA methyltransferase 11 homolog): enables, IEA

GO term: tRNA (guanine(10)-N2)-methyltransferase activity
Catalysis of the reaction: guanosine(10) in tRNA + S-adenosyl-L-methionine = H+ + N(2)-methylguanosine(10) in tRNA + S-adenosyl-L-homocysteine.
Identifier: GO:0160102
Synonyms: tRNA (guanine(10)-N(2))-methyltransferase activity; tRNA (guanosine(10)-N(2))-methyltransferase activity
Parent terms: is a N-methyltransferase activity; is a tRNA (guanine) methyltransferase activity
